Organism: Homo sapiens
Source: ChEA3, Enrichr query co-occurrence library
Content: the 300 genes that most often appear with the factor in gene lists submitted for enrichment analysis

Co-occurring genes (294):
SLC6A2, EN2, GBX2, PAX6, LHX9, CACNA1A, FOXB1, PAX7, OTX2, CHD6, TFAP2A, LPAR1, ZIC1, ZIC4, UNCX, POU4F1, ESRRG, IRX5, NR2E1, GATA3, TFAP2B, NCOA3, MSX1, SOX1, PAX3,
LHX6, LMX1A, SHOX2, PAX2, INSM1, POU3F3, NEUROD1, EBF2, PTP4A3, EBF3, NR5A1, POU4F2, PAX5, LHX1, LMX1B, ALX4, EGR2, MSX2, ONECUT2, ZIC2, LHFPL3, LHX2, TBX15, LHX5, PROX1,
EVX1, IRX3, NR4A2, KCNMA1, NHLH2, EOMES, SOX9, CADPS2, LHX4, PITX2, PDGFRA, POU3F2, HHAT, LHX3, MELTF, ONECUT1, NR5A2, LEF1, SALL1, NPPC, PRDM16, PCDHGA5, FOXC1, BARHL2, PLPPR3,
EN1, DPP6, VSX2, SOX18, SOX2, NTRK2, PRKRA, SALL3, SOX17, ATF3, MRTFA, PHOX2B, SOX3, AURKB, IRX2, TFAP2C, FOXA2, ANK1, CDH19, IRF4, SATB2, PAX1, OSER1, RUNX1, PDHX,
IRX1, HOXD10, ZFHX3, TBX2, PAX9, PXDN, NR2F2, TBX4, GATA4, BDNF, TINAGL1, EMX1, FOS, PCDH8, TBXT, VAX1, SLC12A5, TLX3, HOXD9, NEFH, EGR1, BARHL1, GFI1, TAL1, CXXC1,
LGALSL, MECOM, GATA2, PRDM1, ALX1, RBFOX1, TBX1, SLC6A3, WT1, TBX5, OLIG3, ADGRV1, ISL1, CELSR1, ADGRB1, GAD1, NR4A3, NEFM, LBX1, TBX3, PHOX2A, EBF1, FOXA1, PRPH, ESR1,
SP8, FEZF2, OLIG2, NFIA, COL4A2, FOXC2, EGR3, HOXC13, TNXB, GNAS, CACNA1E, MNX1, FOXP2, PTF1A, PAX8, TBR1, DLX1, LOXL2, SHH, NRXN3, SOX11, NPAS2, LHX8, COMP, CBLN1,
TRIM67, EGFR, HOXB3, CELF4, FMN2, HOXD13, NPAS3, NRN1, DMRTA2, NPTX2, CYP26B1, EGR4, FGFR1, ZIC3, CACNA1B, GLI2, CDH22, RELN, HMX1, GSX2, VAX2, DLEC1, RFX4, NEUROG1, GDNF,
DMRT3, EMX2, PTPRN2, GABRA5, TBX20, UBA2, VIPR2, HOXD12, HOXD8, NEUROG2, FOXG1, NR2F1, FEV, PRRX1, EVX2, GRIK5, BARX1, SIM2, SIX3, POU3F1, GSX1, KCNH4, TRPM2, SIX6, FOXF2,
SOX21, BCAN, RET, SIM1, GFRA1, EPHA10, HOXA5, HMGA2, VSIG2, CASZ1, DLX5, DLGAP2, SCRT1, POLR2D, GAD2, KCNB1, CUX2, TMEM132D, CDX2, HOOK2, CDH13, NFIX, COL2A1, INHBB, TAC1,
HOXA2, NAV2, CDKN1C, PITX1, PCDH17, PIEZO2, GDF15, PRDM13, OTX1, PAEP, MAFB, NFATC2, RUNX3, PRMT8, ROBO3, ASCL1, POU4F3, ATP2B4, GATA5, SHANK2, FOSB, CBFA2T3, CDH4, SLC1A2, FRZB,
GRIK3, MOCOS, CPEB1, BARX2, PCDHB16, AKR1B1, MEIS1, ESRRB, CHAT, NPAS4, CHRNA4, BHLHE22, PAPPA, FOXD3, PRDM8, MMP25, RYR2, FOXQ1, AQP5

Transcription factor: VSX1 (visual system homeobox 1)
